microRNA set: innate immune response activating cell surface receptor signaling pathway
Species: Homo sapiens
Database: miEAA, miRPathDB GO Biological process mature

microRNAs (7):
- hsa-miR-199a-5p
- hsa-miR-200b-3p
- hsa-miR-200c-3p
- hsa-miR-23b-3p
- hsa-miR-324-5p
- hsa-miR-331-3p
- hsa-miR-429
